Phenotype: truncated digits
Species: Mus musculus
Database: Mouse Genome Informatics, Mammalian Phenotype annotations of single-gene genotypes
Description: absence of the most distal region of the digits
Identifier: MP:0000567
Synonyms: truncation of digits
Parent terms: is a abnormal digit morphology

Genes whose perturbation gives this phenotype (2):
- En1 (engrailed 1): En1<tm1Alj>/En1<tm1Alj> PMID:7925010
- Xtol: Xtol/Xtol<+>
